mmu05220 Chronic myeloid leukemia
Mus musculus, miEAA, miRWalk Pathways mature

microRNAs (56):
mmu-let-7b-5p mmu-let-7c-5p mmu-miR-101a-3p mmu-miR-106b-5p mmu-miR-122-5p mmu-miR-124-3p mmu-miR-126a-3p mmu-miR-126a-5p mmu-miR-136-5p mmu-mir-137 mmu-miR-140-5p mmu-miR-145a-5p mmu-miR-149-5p mmu-miR-15a-5p mmu-miR-16-5p mmu-miR-17-5p mmu-miR-181a-5p mmu-miR-18a-5p mmu-miR-195a-5p mmu-miR-199a-3p mmu-miR-19b-3p mmu-miR-20a-5p mmu-miR-210-3p mmu-miR-223-3p mmu-miR-23b-3p
mmu-miR-24-3p mmu-miR-26a-5p mmu-miR-27a-3p mmu-miR-27b-3p mmu-miR-291a-3p mmu-miR-291b-3p mmu-miR-294-3p mmu-miR-295-3p mmu-miR-297a-5p mmu-mir-29a mmu-miR-29b-3p mmu-miR-301b-3p mmu-miR-302d-3p mmu-miR-30c-5p mmu-miR-30e-5p mmu-miR-31-5p mmu-miR-324-3p mmu-miR-335-5p mmu-miR-340-5p mmu-miR-362-5p mmu-miR-425-5p mmu-miR-449a-5p mmu-miR-451a mmu-miR-466h-5p mmu-miR-503-5p
mmu-miR-541-5p mmu-miR-709 mmu-miR-758-3p mmu-miR-7b-5p mmu-miR-9-5p mmu-miR-93-5p
